RNA Polymerase III Transcription Initiation
Homo sapiens, Harmonizome dataset Reactome Pathways 2014

Link: http://www.reactome.org/PathwayBrowser/#/R-HSA-76046
Set type: pathway

Genes (35):
- BDP1 (BDP1 general transcription factor IIIB subunit)
- BRF1 (BRF1 general transcription factor IIIB subunit)
- BRF2 (BRF2 general transcription factor IIIB subunit)
- CRCP (CGRP receptor component)
- GTF3A (general transcription factor IIIA)
- GTF3C1 (general transcription factor IIIC subunit 1)
- GTF3C2 (general transcription factor IIIC subunit 2)
- GTF3C3 (general transcription factor IIIC subunit 3)
- GTF3C4 (general transcription factor IIIC subunit 4)
- GTF3C5 (general transcription factor IIIC subunit 5)
- POLR1C (RNA polymerase I and III subunit C)
- POLR1D (RNA polymerase I and III subunit D)
- POLR2E (RNA polymerase II, I and III subunit E)
- POLR2F (RNA polymerase II, I and III subunit F)
- POLR2H (RNA polymerase II, I and III subunit H)
- POLR2K (RNA polymerase II, I and III subunit K)
- POLR2L (RNA polymerase II, I and III subunit L)
- POLR3A (RNA polymerase III subunit A)
- POLR3B (RNA polymerase III subunit B)
- POLR3C (RNA polymerase III subunit C)
- POLR3D (RNA polymerase III subunit D)
- POLR3E (RNA polymerase III subunit E)
- POLR3F (RNA polymerase III subunit F)
- POLR3G (RNA polymerase III subunit G)
- POLR3GL (RNA polymerase III subunit GL)
- POLR3H (RNA polymerase III subunit H)
- POLR3K (RNA polymerase III subunit K)
- POU2F1 (POU class 2 homeobox 1)
- SNAPC1 (small nuclear RNA activating complex polypeptide 1)
- SNAPC2 (small nuclear RNA activating complex polypeptide 2)
- SNAPC3 (small nuclear RNA activating complex polypeptide 3)
- SNAPC4 (small nuclear RNA activating complex polypeptide 4)
- SNAPC5 (small nuclear RNA activating complex polypeptide 5)
- TBP (TATA-box binding protein)
- ZNF143 (zinc finger protein 143)
